Organism: Macaca mulatta
Source: Gene Ontology annotations
Aspect: biological process
Evidence codes: IEA electronic annotation

Genes annotated directly (1):
- ADAM10 (ADAM metallopeptidase domain 10): involved in, IEA

GO term: constitutive protein ectodomain proteolysis
The proteolytic cleavage of transmembrane proteins and release of their ectodomain that occurs constantly, regardless of environmental conditions or demands.
Identifier: GO:0051089
Parent terms: is a membrane protein ectodomain proteolysis
